# regulation of protein metabolic process

Organism: Xenopus laevis
Source: Gene Ontology annotations
Aspect: biological process
Evidence codes: IEA electronic annotation

Any process that modulates the frequency, rate or extent of the chemical reactions and pathways involving a protein.

Genes annotated directly: acts upstream of or within, IEA (12):
app.L, app.S, cdk5rap1.L, cul4a.L, cul4a.S, dnajc1.L, dnajc1.S, ppp1r15b.L, snx12.L, snx12.S, snx3.L, snx3.S

Further genes annotated to more specific terms (170):
abca2.L, ago2.L, ago2.S, ago3.L, ago4.L, alkbh1.L, alkbh5.L, apc.L, atp13a2.L, bag6.L, bag6.S, bzw1.L, bzw1.S, cirbp.L, cirbp.S, cnot1.L, cnot1.S, cpeb1.L, cpeb1.S, cpeb3.L, cpeb3.S, cpeb4.L, cpeb4.S, ctnnb1.L, ctsa.L,
dapl1.L, dapl1.S, dazl.L, dcun1d1.L, dcun1d1.S, dcun1d2.L, dcun1d2.S, dcun1d3.L, dcun1d3.S, dda1, dda1.L, ddx6.L, dhx29.L, dhx9.L, dtl.L, dtl.S, dus3l.L, eefsec.S, eif2ak1.L, eif2s1.S, eif3b.L, eif3k.L, eif3k.S, eif4e1b.S, eif4ebp2.L,
eif4ebp2.S, eif4g2.S, eif5a2.S, elp3.L, etf1.S, fbxo5.L, fbxo5.S, fbxw7.L, fbxw7.S, fkbp1a.L, fmr1.L, fmr1.S, foxo1.L, fxr1.L, fxr1.S, fzd4.S, gba1.L, guf1.L, habp4.L, habp4.S, impact.L, ireb2.L, klhl25.L, klhl40.S, limch1.L,
lin28a.S, lsm14a.L, lsm14a.S, mad2l2.S, mtbp.S, n4bp1.L, nanos1.L, nanos3.S, ncbp2.L, nedd4.L, nedd4.S, nlk.2.S, nxn.S, ogfod1.L, paip2b.L, paip2b.S, patl1.L, patl2.L, pcna.S, pef1.L, pik3r5.S, pin1.L, pin1.S, plaa.S, plgrkt.L,
prmt5.S, prmt6.S, psmd1.L, psmd1.S, psmd2.L, psmd2.S, psmd3.L, psmd3.S, ptk2b.S, pym1.L, qtman.S, rabl3.S, ralbp1.S, rbm24.L, rbm24.S, rhbdd1.L, rnft1.L, rnft2.L, rnft2.S, rtn2.L, rtn3.L, rtn3.S, rtraf.L, rwdd3.L, samd4a.L,
samd4a.S, samd4b.L, samd4b.S, secisbp2.L, secisbp2l.S, sepsecs.L, serpine2.L, serpine2.S, shfl.L, smyd5.L, spdyc.L, spdyc.S, spopl.L, srp9.L, srp9.S, tifa.S, tmem98.L, topbp1.L, tpr.S, traf3.L, traf3.S, traf6.L, traf6.S, traf7.L, traf7.S,
trim32.L, trim71.L, trim71.S, ube2s.L, ube2s.S, usp44.L, usp44.S, vps35.L, vps35.S, wfs1.L, xiap.L, ybx1.L, zar1.L, zar1.S, zar1l.L, zar1l.S, zar1l2.L, zar1l2.S, zcchc4.S, zgpat.L

Identifier: GO:0051246
Synonyms: regulation of protein metabolism
Parent terms: is a regulation of macromolecule metabolic process; is a regulation of primary metabolic process
Regulates: regulates protein metabolic process
Child terms with annotated genes: regulation of translation (86); regulation of proteolysis (9); regulation of protein modification process (41); regulation of protein catabolic process (31); regulation of lipoprotein metabolic process (1); positive regulation of protein metabolic process (59); negative regulation of protein metabolic process (74); regulation of amyloid precursor protein catabolic process (6); regulation of protein maturation (2)
